# rRNA acetylation involved in maturation of SSU-rRNA

Organism: Bos taurus
Source: Gene Ontology annotations
Aspect: biological process
Evidence codes: IBA biological aspect of ancestor; IEA electronic annotation

Any rRNA acetylation that is involved in maturation of SSU-rRNA.

Genes annotated directly (1):
- NAT10 (N-acetyltransferase 10): involved in, IEA; IBA

Identifier: GO:1904812
Synonyms: rRNA acetylation involved in SSU-rRNA maturation
Parent terms: is a rRNA acetylation; part of maturation of SSU-rRNA
